developmental and epileptic encephalopathy 15
Homo sapiens, Alliance of Genome Resources disease annotations

A developmental and epileptic encephalopathy that has material basis in homozygous or compound heterozygous mutation in the ST3GAL3 gene on chromosome 1p34.

Identifier: DOID:0080414
Synonyms: DEE15; early infantile epileptic encephalopathy 15; EIEE15
Parent terms: is a early infantile epileptic encephalopathy; is a autosomal recessive disease; is a developmental and epileptic encephalopathy
Evidence codes: IAGP association of genotype and phenotype

Associated genes (1):
- ST3GAL3 (ST3 beta-galactoside alpha-2,3-sialyltransferase 3): implicated, IAGP
